Pathway: bupranolol drug pathway
Species: Homo sapiens
Database: Rat Genome Database Pathway Ontology annotations
Description: The pharmacokinetics and pharmacodynamics pathway of buoranolol - a non-selective adrenergic beta receptor blocker, used for the treatment of hypertension and other cardiovascular conditions. Genetic variations can result in changes in drug availability and can cause differences in the response of the organism to the drug.
Identifier: PW:0002134
Parent terms: is a adrenergic beta receptor non-selective antagonist drug pathway
Child terms with annotated genes: bupranolol pharmacodynamics pathway (60)
Evidence codes: EXP inferred from experiment

Genes annotated directly: EXP from SMPDB (60):
ATP1A4, TNNI1, TNNT3, ALG10B, CALM1, MYLK, TNNI2, ATP1B3, KCNK1, KCND3, TNNI3, SNTB2, KCNJ2, FXYD2, KCNJ5, DLG1, ATP1A2, KCNE1, KCNJ3, SNTB1, PLN, SLC8A1, ATP1B4, ABCC8, CACNB1,
KCNQ1, TNNC2, KCNJ11, ATP1B2, ATP1A1, SCN5A, KCNIP2, TPM2, RYR2, KCNJ8, CACNA2D2, KCNH2, KCNA5, CACNA1C, AGTR1, TNNC1, SNTA1, PRKAR1A, ATP2A2, ADRB1, TNNT2, KCNE2, ATP1B1, PLCB1, CACNA1G,
ITPR1, PRKACA, ABCC9, TPM1, CHRM2, HCN4, KCNJ4, ATP1A3, TNNT1, CACNA1H
